Organism: Caenorhabditis elegans
Source: WormBase anatomy annotations

Genes expressed here (9):
- ges-1 (Gut esterase 1): WBPaper00040986
- cln-3.1 (Battenin): WBPaper00027030
- F53H8.3 (Major facilitator superfamily (MFS) profile domain-containing protein): WBPaper00005281
- rpl-5 (Large ribosomal subunit protein uL18): WBPaper00005281
- hcp-3 (Histone H3-like centromeric protein hcp-3): uncertain, WBPaper00005281
- elt-2 (Transcription factor elt-2): WBPaper00003129
- nhr-79 (Nuclear hormone receptor family member nhr-79;Nuclear receptor domain-containing protein): WBPaper00005281
- odd-1 (Protein odd-skipped-related 1)
- srh-2 (G protein-coupled receptor;Serpentine Receptor, class H): WBPaper00002197

Structure: int7R
Intestinal cell
Identifier: WBbt:0004344
Parent terms: is a intestinal cell
